microRNA set: RASSF1
Species: Homo sapiens
Database: miEAA, NPInter precursor

microRNAs (2):
- hsa-mir-191
- hsa-mir-24-1
